Organism: Homo sapiens
Source: Enrichr library Enrichr Users Contributed Lists 2020
Set type: gene lists contributed by users
Resource: https://maayanlab.cloud/Enrichr

Genes (748):
AADAC, ABLIM3, ACE, ACE2, ACOT6, ACSL5, ACSM2A, ACSM2B, ACSS2, ACTA1, ACTRT1, ADAM12, ADAMTS18, ADARB2, ADM2, ADPRH, AFMID, AGER, AGR2, AIF1, AKAP12, AKNAD1, AKR1C1, AKR1C2, AKR1C3,
AKR1C4, ALDH3A1, ALDOC, ALOX5AP, AMPD3, ANAPC1, ANKRD37, ANTXR1, ANTXR2, ANXA10, ANXA3, APC, AQP3, AQP7, AQP7B, AQP7P3, AREG, ARG1, ARG2, ARHGAP11A, ARHGAP27, ARHGAP40, ARID5B, ARL11, ARSG,
ASB2, ASB4, ATF3, ATOH8, ATP10A, ATP6V0D2, ATXN1, AXL, B3GALT4, B3GNT3, B9D1, BCL2A1, BCL3, BCOR, BHLHE40, BIRC3, BIRC7, BMP6, BNIP3L, BPIFB1, BPIFB2, BSDC1, C2CD4A, C5AR1, CA11,
CA9, CABP1, CACNA2D4, CALB2, CALCA, CALML4, CAMSAP1, CAPN12, CAPN2, CASP1, CATIP, CATSPER1, CBLB, CCDC150, CCDC178, CCDC183, CCDC34, CCDC60, CCNA2, CCNG2, CCR10, CCR7, CCT3, CD109, CD14,
CD3D, CD52, CD79A, CD84, CD8B, CD8B2, CD9, CDA, CDK14, CDK18, CDKL5, CDKN1A, CDKN2A, CDKN2B, CEACAM1, CEACAM20, CEACAM5, CEACAM6, CEACAM7, CEBPA, CELA3A, CELA3B, CENPF, CEP350, CES1,
CES1P1, CHAC1, CHRNG, CHST15, CISTR, CLDN6, CLEC14A, CLSPN, CLSTN3, CMPK2, COL27A1, COLGALT2, CPA6, CPEB2, CREB5, CRIM1, CRYAB, CSGALNACT1, CSGALNACT2, CSTA, CTF1, CTHRC1, CTRL, CUX2, CXXC5,
CYB5R3, CYP1A1, CYP24A1, CYP3A5, DBNDD2, DBR1, DCAF4, DCAF4L1, DCAF4L2, DCBLD2, DDC, DDR2, DENND6B, DEPDC1, DGKK, DIO2, DKC1, DKK4, DKKL1, DLX2, DLX4, DNAH14, DNAJB13, DNAL4, DONSON,
DRD5, DST, DTX4, DUSP13B, DUSP2, DUSP5, DUSP8, DYRK1A, EBI3, ECM2, EDN1, EFCAB12, EFCAB3, EFR3B, EGFR, EGR2, EGR4, ELF5, ELK4, EML2, EMP3, ENC1, ENTHD1, EPN3, ERBB4,
EREG, ERN2, ERP27, ESAM, EVA1C, EVI2A, F2RL1, FABP1, FADS3, FAM110C, FAM131B, FAM135A, FAM151A, FAM222A, FAM91A1, FANCD2, FAXDC2, FBXL16, FBXL19, FHL2, FIGNL2, FILIP1L, FLRT3, FOS, FOSL2,
FOXJ1, FRMD4A, FRMD5, FRRS1, FRY, FRZB, FXYD6, FXYD6P3, G0S2, GABARAPL1, GABARAPL3, GAD1, GAS2L3, GATA2, GATA3, GATM, GBP1, GBP2, GBP3, GCNT3, GDA, GDNF, GGT5, GGT7, GLIPR1,
GNB5, GOLT1A, GPAM, GPR137B, GPR162, GPRC5A, GPSM1, GRAMD1A, GRIN3A, GSG1, GSTA1, GSTA2, GSTA3, GSTA5, HAGHL, HAMP, HAVCR1, HBEGF, HCAR2, HCAR3, HCRTR2, HCST, HDAC11, HERC2, HES2,
HK2, HMGCS1, HOMER3, HOXA13, HOXA9, HOXB3, HOXB5, HOXD1, HPDL, HPX, HRK, HS3ST5, HSD11B2, HSD17B7, HSH2D, HUS1, ICMT, ID1, ID2, ID3, ID4, IFT70A, IFT70B, IGF2-AS, IGFBP1,
IGFBP3, IGFBP4, IGFBP5, IGFBP6, IHH, IL10RA, IL11, IL17B, IL18, IL20RA, IL21R, IL23A, IMMT, INHBB, INHBE, INSIG1, ISG20, ITGA2, ITGB2, ITIH1, ITPR3, JADE1, JAM2, KANK4, KCNE3,
KCNJ9, KCTD11, KDM1B, KDM4C, KDM7A, KIAA1217, KIF15, KIF20A, KIF3C, KIF5A, KISS1, KLF11, KLHDC7B, KLHL24, KLHL30, KNG1, KPNA7, KRT12, KRT14, KRT15, KRT17, KRT23, KRT80, KRTAP1-1, KRTAP1-3,
KRTAP1-4, KRTAP1-5, KRTAP3-1, KRTAP5-10, KRTAP5-2, KRTAP5-5, KRTAP5-7, KYNU, L1CAM, LAIR1, LAIR2, LAMB3, LBX2, LCK, LCLAT1, LCN15, LCORL, LCP1, LDLR, LETM2, LFNG, LGI4, LIF, LIG4, LIM2,
LINC-PINT, LIPG, LIPH, LPAR6, LPIN1, LRP10, LRRC25, LRRC4B, LSP1, LSS, LURAP1L, LY96, LYPD8, LYVE1, M1AP, MAB21L3, MADCAM1, MAGI1, MAML2, MAPK11, MATN3, MBD2, MCF2L, MCMDC2, MEI1,
METRNL, MFSD6, MIAT, MICA, MICAL1, MICB, MIER3, MKI67, MLANA, MLPH, MME, MMP1, MMP17, MMP3, MMP7, MOSPD1, MPPE1, MPZL3, MRC2, MRGPRE, MRGPRX2, MRGPRX3, MRGPRX4, MSL3, MSLN,
MSMB, MSMO1, MT1X, MT2A, MTERF4, MUSTN1, MVD, MXRA8, MYADM, MYBPC1, MYH13, MYH2, MYH7, MYLK, MYLK3, MYOF, MYOM1, N4BP2L1, NAGS, NAT1, NAT2, NAV1, NCF2, NDE1, NDRG1,
NEDD9, NEK8, NES, NFASC, NHLRC4, NKAIN1, NOS2, NOS3, NR1H2, NR1H4, NT5E, NTS, NTSR1, OAS1, OAS2, OLFM1, OMD, OR1N2, OR2C1, OR2T6, OR56B4, OR7C1, OR7C2, ORAI3, ORMDL3,
OSBP2, OSBPL8, OSMR, OSR2, OTUB2, OXCT2, P2RX5, P2RY1, P2RY6, PAG1, PAQR5, PAQR8, PARP3, PASK, PATL2, PBXIP1, PCDH1, PCDH19, PCDH7, PCK1, PDCD1, PDE2A, PDE4DIP, PDGFA, PDK1,
PDZD2, PER2, PFKFB1, PFKFB2, PFKFB4, PGAM2, PID1, PIF1, PIGK, PIGZ, PIP5KL1, PKIB, PLAGL2, PLAUR, PLB1, PLCD3, PLEK2, PLIN2, PLK1, PLSCR4, PNRC1, POT1, PPARD, PPARG, PPP1R13L,
PPP1R15A, PPP1R3G, PPP2R2C, PRRG3, PRSS22, PRSS50, PRSS8, PSAPL1, PSG1, PSG3, PSG4, PSG6, PSG7, PSG8, PSG9, PSRC1, PTN, PTPRH, PTPRN2, PVR, PYROXD1, QSOX1, RAB30, RAB3B, RAB42,
RAB4B, RAC2, RASAL2, RBM24, RBM47, RDH12, RFX2, RGCC, RGS10, RGS20, RHOBTB1, RIIAD1, RIPPLY3, RLBP1, RLIM, RNASE2, RNASE3, RND1, RNF183, ROBO4, RORA, RRAD, RRAS, RTN2, RTN4R,
RTN4RL1, S100A14, S100A2, S1PR4, SALL1, SAMD4A, SAPCD2, SAT1, SCN3A, SCN9A, SCX, SEC14L2, SEMA6B, SERINC2, SERPINB8, SERPINE2, SERTM1, SF1, SGMS2, SGPP1, SH2D5, SH3BP2, SH3TC2, SH3YL1, SHC2,
SIT1, SKA1, SKIDA1, SKP2, SLC15A3, SLC16A5, SLC22A7, SLC23A1, SLC24A4, SLC25A47, SLC26A9, SLC29A3, SLC2A14, SLC2A3, SLC39A10, SLC46A3, SLC51A, SLC6A12, SMAD6, SMAD7, SMAD9, SMC1A, SMG1, SMIM14, SMTNL2,
SNHG7, SNORA62, SNX22, SOCS2, SOD3, SON, SORBS1, SOX4, SP140, SP140L, SPAG4, SPATA19, SPINT1, SPON2, SPRR2A, SPRR2B, SPRR2D, SPRR2E, SPRR2F, SPRR2G, SRSF1, SRY, STEAP2, STIL, STMN4,
STMND1, STRA6, SULT1C3, SULT1C4, SYCE1L, SYNDIG1, TACR2, TAF4B, TAGLN, TAGLN3, TBX15, TBX4, TCAF2, TCAF2C, TCP10L, TCP11L2, TEP1, TFF1, TFF3, TFPI2, TGFB1I1, TGM5, THBS2, THSD4, TINAG,
TINAGL1, TIPE3, TLDC2, TLR2, TLR4, TM4SF19, TMC7, TMC8, TMCC1, TMEM139, TMEM140, TMEM151A, TMEM154, TMEM156, TMEM176A, TMEM178A, TMEM190, TMEM87B, TMPRSS3, TMSB15A, TNFRSF14, TNFRSF25, TNFRSF4, TNMD, TNNC2,
TNNI1, TNS1, TP53INP1, TP53INP2, TPPP2, TRAF3IP3, TRAT1, TRIM15, TRIM7, TRPS1, TRPV2, TSKU, TSPAN1, TSPYL5, TTC39A, TTC6, TUBB1, TUBB2A, TVP23A, TWF2, UBR4, UCN2, UNC5B, UNC93A, UPK1A,
USP10, UTRN, VGF, VIPR2, VNN1, VWA5B1, WDR13, WDR3, WDR74, WFDC3, YIF1B, YIPF4, YPEL2, YPEL5, ZC3H12B, ZCCHC2, ZFYVE9, ZG16B, ZMYND15, ZNF112, ZNF136, ZNF750, ZSWIM4

Set: wte deg analysis
